microRNA set: PDRG1
Species: Homo sapiens
Database: miEAA, NPInter mature

microRNAs (33):
hsa-miR-129-2-3p, hsa-miR-367-3p, hsa-miR-298, hsa-miR-1233-3p, hsa-miR-15a-3p, hsa-miR-502-3p, hsa-miR-761, hsa-miR-3166, hsa-miR-107, hsa-miR-26a-2-3p, hsa-miR-26a-1-3p, hsa-miR-214-3p, hsa-miR-324-3p, hsa-miR-33b-3p, hsa-miR-1913, hsa-miR-1972, hsa-miR-519e-3p, hsa-miR-129-1-3p, hsa-miR-181a-2-3p, hsa-miR-938, hsa-miR-550a-5p, hsa-miR-2052, hsa-miR-664a-3p, hsa-miR-1324, hsa-miR-1266-5p,
hsa-miR-3143, hsa-miR-1179, hsa-miR-194-5p, hsa-miR-615-3p, hsa-miR-103a-2-5p, hsa-miR-802, hsa-miR-1225-3p, hsa-miR-515-3p
